Organism: Homo sapiens
Source: DisGeNET, all sources
Class: Neoplastic Process

Score below 0.1, mostly text-mined (19):
KRAS MET AKT1 ALK EDN1 EGFR ERBB2 PIK3CA PIK3CB PIK3CD PIK3CG ROS1 RRM1 RRM2 PPP1R11 TPI1 ABCB6 SMUG1 CD274

Disease: Advanced Bile Duct Carcinoma
UMLS: C4684880
